GeneRIF Biological Term Annotations
Organism: Homo sapiens
Source: Harmonizome
Statements describing functions of genes distilled from biomedical publications

PRKN, PINK1 (serine65)
ALX4, IFNG, IL17A, TNF (bifidum)
BRAF, MC1R, MC4R, NRAS, POMC (mc1)
PLEKHG4, VCL (sca4)
MAT1A, MAT2A (hypermethioninemia; An amino acid metabolic disorder that involves an excess of the amino acid methionine, in the blood. This condition can occur when methionine is not broken down properly in the body. (Human Disease Ontology, DOID_0050544))
COX4I1, HIF1A (cox4)
KRAS, TP53 (p53ab)
HLA-DQB1, HLA-DRB1 (drb10402)
CHRM3, GRK6, VIP (mach)
CFH, IL10, TNF (choroiditis)
ACVRL1, ENG (teleangiectasia)
KCNIP1, VAPB (p56s)
RXRA, SLC6A6, TP53, VDR (taut)
GFAP, ICAM1, TLR4 (neurocysticercosis)
CALD1, HSP90AA1, HTT, MAPT (larvae)
ADIPOQ, APOA5, APOE, CETP, LPL (s447x)
ABCG5, ABCG8, COQ2 (cholate)
ATM, CDC6, CDT1, GSK3B, POLH (minimizes)
CALCA, CRLS1, OGT, SLC2A2, VASH1 (streptozotocin)
CD14, IL2RA (scd25)
ABL1, BCR, NRIP1, UHRF1 (t922)
GSTP1, SOD2 (so2)
KIT, MITF, VDR (depigmentation)
KIT, RBP1, SLC22A1, SLC22A2, SLC22A3, TP53 (septa)
MIR15A, MIR16-1, MIR16-2 (mir1516)
GDF5, GP1BB, GP9, MUC2, VEGFA, VWF (knot)
MAOA, SLC29A4, TAAR1, TAAR2 (biogenic)
CALCA, CFTR, CLCA1, CRH, GUCY2C, MSRA (ileus)
ELP3, ELP5, ELP6, ELP1 (elongator)
AKT1, APAF1, ERBB2, KAT2B, PTGS2 (mdamb361)
